GO term: membrane repolarization during action potential
Species: Macaca mulatta
Database: Gene Ontology annotations
Description: The process in which ions are transported across a membrane such that the membrane potential changes in the direction from the positive membrane potential at the peak of the action potential towards the negative resting potential.
Identifier: GO:0086011
Parent terms: is a membrane repolarization; part of action potential
Child terms with annotated genes: membrane repolarization during cardiac muscle cell action potential (12)
Aspect: biological process
Evidence codes: IBA biological aspect of ancestor; IEA electronic annotation

Genes annotated directly (4):
- KCNE4 (potassium voltage-gated channel subfamily E regulatory subunit 4): involved in, IBA
- KCNE5 (potassium voltage-gated channel subfamily E regulatory subunit 5): involved in, IBA
- KCNE3 (potassium voltage-gated channel subfamily E regulatory subunit 3): involved in, IBA
- MRPS6 (mitochondrial ribosomal protein S6): involved in, IBA; IEA

Genes annotated directly: involved in, IEA (4):
- KCNQ1 (potassium voltage-gated channel subfamily Q member 1)
- KCNA1 (potassium voltage-gated channel subfamily A member 1)
- KCNH2 (potassium voltage-gated channel subfamily H member 2)
- KCNJ2 (potassium inwardly rectifying channel subfamily J member 2)

Further genes annotated to more specific terms (5):
- DLG1 (discs large MAGUK scaffold protein 1)
- KCNA5 (potassium voltage-gated channel subfamily A member 5)
- KCNH6 (potassium voltage-gated channel subfamily H member 6)
- KCNJ5 (potassium inwardly rectifying channel subfamily J member 5)
- KCNJ8 (potassium inwardly rectifying channel subfamily J member 8)
